Organism: Mus musculus
Source: miEAA, miRPathDB GO Biological process mature

microRNAs (3):
- mmu-miR-713
- mmu-miR-3078-5p
- mmu-miR-509-5p

microRNA set: cell cycle G1/S phase transition
